Compound: AFLATREME
Species: Homo sapiens
Database: Probes & Drugs

Targets (16):
- GABRB3 (gamma-aminobutyric acid type A receptor subunit beta3): biochemical pActivity 5.37
- GABRA1 (gamma-aminobutyric acid type A receptor subunit alpha1): biochemical pActivity 5.37
- GABRG2 (gamma-aminobutyric acid type A receptor subunit gamma2): biochemical pActivity 5.37
- GABRE (gamma-aminobutyric acid type A receptor subunit epsilon): biochemical pActivity 5.37
- GABRA2 (gamma-aminobutyric acid type A receptor subunit alpha2): biochemical pActivity 5.37
- GABRG3 (gamma-aminobutyric acid type A receptor subunit gamma3): biochemical pActivity 5.37
- GABRA6 (gamma-aminobutyric acid type A receptor subunit alpha6): biochemical pActivity 5.37
- GABRA5 (gamma-aminobutyric acid type A receptor subunit alpha5): biochemical pActivity 5.37
- GABRD (gamma-aminobutyric acid type A receptor subunit delta): biochemical pActivity 5.37
- GABRG1 (gamma-aminobutyric acid type A receptor subunit gamma1): biochemical pActivity 5.37
- GABRA4 (gamma-aminobutyric acid type A receptor subunit alpha4): biochemical pActivity 5.37
- GABRQ (gamma-aminobutyric acid type A receptor subunit theta): biochemical pActivity 5.37
- GABRP (gamma-aminobutyric acid type A receptor subunit pi): biochemical pActivity 5.37
- GABRB1 (gamma-aminobutyric acid type A receptor subunit beta1): biochemical pActivity 5.37
- GABRA3 (gamma-aminobutyric acid type A receptor subunit alpha3): biochemical pActivity 5.37
- GABRB2 (gamma-aminobutyric acid type A receptor subunit beta2): biochemical pActivity 5.37
